Organism: Homo sapiens
Source: miEAA, GO Annotations indirect mature

microRNAs (7):
hsa-miR-877-3p, hsa-miR-196b-5p, hsa-miR-92a-3p, hsa-miR-26b-5p, hsa-miR-124-3p, hsa-miR-34a-5p, hsa-miR-320a-3p

microRNA set: testosterone dehydrogenase (NAD+) activity (GO:0047035)
